cobalt ion transport
Xenopus laevis, Gene Ontology annotations

The directed movement of cobalt (Co2+) ions into, out of or within a cell, or between cells, by means of some agent such as a transporter or pore.

Identifier: GO:0006824
Synonyms: cobalt transport
Parent terms: is a transition metal ion transport; is a monoatomic cation transmembrane transport
Aspect: biological process
Evidence codes: ISS sequence or structural similarity

Genes annotated directly (1):
- slc41a2.L (solute carrier family 41 member 2 L homeolog): acts upstream of or within, ISS
